Transcription factor: ZNF433 (zinc finger protein 433)
Species: Homo sapiens
Database: ChEA3 tissue library, prostate
Content: genes co-expressed with the factor in samples of this tissue

Co-expressed genes (300):
GRAMD1C, ZNF682, ZNF441, ZNF44, ZNF844, HIBCH, ARHGEF9, ZNF717, MYRIP, PLCB4, ZNF559, EPM2AIP1, SLC9A7, STX19, KIAA0232, ETFDH, CCDC83, ZNF654, GUSBP2, HACD3, SENP7, ZNF680, SNRK, ZNF197, MAP1B,
SLX4IP, MCCC1, CLCN3, TTC3P1, DNAI7, ACADSB, CYP1A2, ASTN1, MTERF2, ANKRD20A8P, GUSBP1, HERC2P4, MAGI1, CYFIP2, ZNF253, USP9Y, ZNF616, RETREG1, CTC-359D24.3, HOGA1, AL354822.1, ZNF583, STX17, CYP2C9, CAPSL,
DDO, SYAP1, BP-2189O9.2, SELENBP1, CNBD1, UBE3A, NGLY1, TMEM144, PTCD2, ARHGAP28, PBRM1, DOCK3, DLEU1, ZFYVE16, ZC4H2, STAU2, ZNF528, ANKEF1, UFL1, FAXC, RP11-365F18.3, ZNF84, CFAP69, ZFP28, AKTIP,
ZNF610, ZNF544, TRIM52, CLEC7A, RBM20, PCDHB5, ZNF836, DRC9, BDP1, CCDC110, ZNF181, TRAPPC11, RANBP3L, ZNF549, GPRASP3, NEK1, STK3, ZNF776, BX004987.1, NIT2, USP46, NAIP, AC010980.2, SDCCAG8, TERF1,
EMC3-AS1, TTC19, ZNF700, MTERF4, AACSP1, DDX53, SLC35A5, PLEKHD1, DNASE1L3, MIA3, TRAM1L1, TARS3, ZNF542P, MAP3K13, IYD, FAM197Y7, ZNF606, MMAA, APH1B, FARP2, SESN3, METTL14, HTR2A, ZNF772, VPS13B,
ZNF254, DENND1B, NAP1L2, MTND4P20, ZNF518B, RFX6, ZIK1P1, ABHD18, ZNF43, SDAD1P1, STIM2, TRIM64B, ZNF675, POLK, NUDT9, ZNF721, PGBD2, PHKB, NR3C2, CDH10, TSPY2, NSUN3, PRAMEF8, GPATCH2, RPSAP36,
TTC21B, SPICE1, SPEF2, COX6C, PIK3R3, ZNF780B, FMR1NB, KCNMB3, AGBL3, PCDH11Y, USP54, ZNF658, WDR5B, KSR2, ZNF429, SP3, RP11-255H23.2, AASDH, ZNF667, STMN4, ZNF658B, LONP2, UEVLD, ZNF320, MFSD6,
RRM2B, TMEM59L, UBE3AP2, OR8B5P, BCLAF1, ETFBKMT, APPL2, KIDINS220, ZNF548, CCNB3, ZNF708, CCDC66, PRKD1, CRBN, COX20, TSPY1, IFT70A, CH17-13I23.3, GRB10, ZNF625, MTHFD2L, NEK4, KIF3A, ZNF33B, ZNF329,
ZNF440, SERF1A, KRABD5, ZNF773, RP11-641C17.2, ZNF480, LINC00680, RP11-641C17.4, COX18, ZNF627, ZNF3, GCFC2, RMND5A, PMCHL1, SV2C, ZNF100, ZIK1, PCBD2, OR7E46P, AP004289.2, RP11-141C7.3, UBTFL11, MARCHF11, ZNF570, NPFFR2,
GIGYF2, PABPC1P8, ZNF268, PRAMEF34P, SLC30A9, ZNF876P, SEMA6A, CCT6B, ZNF493, ZNF470, PLA2G12A, SHOC2, CCDC186, ATOSA, RP11-241F15.1, SCRN3, ZNF726, BCKDHB, CPEB4, USP47, ZNF799, TAPT1, RINL, NOL8P1, CSMD1,
LRRC49, XCL1, RP11-379B18.1, ZNF90P1, NCOA2, CEP70, ZNF415, ZBTB43, HERC2P3, CHRNB3, LMX1B, TTLL6, ERCC4, PREPL, ODR4, ZNF426, PRAMEF7, NLRP5, DCAF16, RPP14, TAS2R1, AP004289.1, RP11-466G12.3, IFT88, NDUFB4P6,
PPM1K, NDUFS1, CPPED1, AC109829.2, ZNF141, CTD-2012J19.2, UBR5, ATG10, KB-1396H2.2, SNTB2, TSPY6P, ZNF880, AC108925.1, BMPR2, RP11-1134I14.2, ZNF28, LINC02572, IFT54, ZNF736, IQUB, RP1-223H12.5, CCDC148, GFOD2, AL137860.1, RTP5
